Organism: Homo sapiens
Source: Harmonizome dataset GeneSigDB Published Gene Signatures
Set type: PubMedID
Association: gene-PubMedID associations by PubMedID of publication reporting gene signature
Measurement: association by data aggregation

Genes (744):
AAK1, AARSD1, ABHD12, ABHD16A, ABHD5, ABLIM1, ACAA2, ACADVL, ACAT1, ACBD3, ACOX1, ACSL5, ACSS2, ACVR1, ADAM10, ADAM15, ADCY6, ADGRA2, ADGRG6, AFAP1, AFF1, AHNAK, AK3, AKR1B10, AKT1,
ALDH18A1, ALG1, ALG5, ALG9, AMFR, AMOT, AMOTL2, ANG, ANKH, ANKRD1, ANO1, ANO10, ANO6, ANXA2, ANXA3, ANXA4, ANXA5, ANXA6, AP1S1, AP3D1, AP5S1, APBB2, APH1B, APMAP, APP,
AQP1, ARF4, ARF5, ARFGAP1, ARFGAP3, ARFIP1, ARHGAP31, ARHGEF10, ARHGEF40, ARHGEF5, ARL6IP5, ARL8A, ARL8B, ASAH1, ASAH2, ASH1L, ASPH, ATF6, ATG4A, ATOSB, ATP6AP1, ATP6V0A2, ATP6V0D1, ATP8B2, ATPSCKMT,
ATRAID, ATXN7, AUP1, B3GALNT1, B3GNT9, B4GALT1, BAG2, BAG5, BET1, BLVRA, BMI1, BMP2, BMP2K, BMPR2, BTD, C2CD2, C2CD2L, CABLES2, CALD1, CALHM5, CALU, CAMK2D, CAPN2, CAPN6, CARHSP1,
CASP8, CBX4, CBX8, CCDC82, CCN1, CCN2, CCND2, CD59, CD8A, CD9, CD99L2, CDC42EP1, CDC42EP2, CDC50A, CDKN1B, CEMIP, CEP112, CEP295NL, CERS2, CERS6, CFL2, CGRRF1, CHID1, CHPT1, CHST12,
CHST14, CITED2, CKAP4, CLCN4, CLCN7, CLDN25, CLIC1, CLN5, CLPTM1L, CLTB, CMBL, CMTM3, CNN2, CNPPD1, COBLL1, COLGALT1, COMMD3, COMT, COPG1, COPZ2, CPD, CPEB2, CPEB3, CRAT, CREB3,
CREB3L2, CRIM1, CRIP2, CRLF2, CRTAP, CRTC3, CRYAB, CSF1R, CSGALNACT1, CSRP1, CST3, CSTB, CTDSPL, CTIF, CTSB, CTSD, CYB561D2, CYP51A1, CYTH1, CYTH3, DAGLB, DAP, DBNDD2, DCTN1, DDRGK1,
DENND2B, DENND5A, DERL1, DHRS11, DIAPH3, DIP2A, DNAJB2, DNAJC1, DNAJC3, DOLK, DPAGT1, DRAM1, DUSP3, DUSP8, EBP, EDEM1, EDEM2, EDN1, EEA1, EFNA1, EGLN1, EHD4, EID1, ELMOD2, ELOVL1,
EMC3, EMC7, EML3, EMP2, ENDOD1, ENPP1, ENTPD4, EOGT, ERLIN1, ERP44, ETFDH, ETFRF1, ETS1, EXT1, EXT2, EXTL2, FAM114A1, FAM20B, FAM219A, FAM234B, FBN1, FBXL8, FBXO4, FBXW8, FECH,
FES, FEZ2, FHDC1, FHL2, FILIP1L, FKBP10, FKBP11, FKBP14, FKBP2, FKBP7, FLNB, FLNC, FLOT1, FMNL3, FNDC3B, FOXF2, FOXJ2, FRK, FRMD4A, FRZB, FUCA1, GAA, GABARAP, GALNT1, GALNT2,
GALNT4, GASK1B, GBA1, GBF1, GFPT1, GGCX, GLCCI1, GLMP, GLRX, GLS, GLT8D1, GMDS, GMIP, GMPPA, GNA13, GNB2, GNG10, GNG12, GNS, GOLGA1, GOLGA2, GOLGB1, GPC4, GPC6, GPLD1,
GPR108, GPR180, GSKIP, GSN, GSTM5, GYG1, H1-0, H1-2, HACD1, HACL2, HBEGF, HCFC2, HDAC10, HDLBP, HEBP1, HERPUD1, HM13, HOXA1, HPCAL1, HRCT1, HSP90B1, HYCC1, ICA1, IDH2, IFFO1,
IFNAR2, IFNGR2, IKBIP, IL10RB, IL17RA, ILK, INVS, IPO4, IQSEC1, ISG20, ITFG1, ITGAV, ITGB1, ITPRID2, JAK2, JCAD, JDP2, JUN, KCTD10, KCTD11, KDELR1, KDELR2, KDELR3, KEAP1, KIAA0232,
KIAA0319L, KIAA0930, KIFC3, KLF6, KLHDC1, LAMB2, LARGE1, LATS2, LETMD1, LGALS2, LGALS9, LHFPL2, LHX6, LIFR, LIPA, LITAF, LMAN1, LMBRD1, LMNA, LMO7, LOC100129361, LPP, LRP10, LRP12, LRRC8C,
LRRFIP1, LTBR, LXN, MAGED1, MAGT1, MAN2A2, MAPKAPK2, MBD2, MBNL2, MCFD2, ME1, MEIS1, MEIS2, METTL21A, MFGE8, MFSD1, MFSD11, MGAT1, MGAT2, MGST3, MICAL2, MICU1, MIMS2, MINDY2, MIR671,
MKLN1, MLEC, MLYCD, MMAA, MMGT1, MOB1A, MON1A, MORC4, MPP1, MROH1, MRS2, MSL3, MSX2, MTARC2, MTMR11, MVB12B, MXD4, MYD88, MYDGF, MYH9, MYO10, MYO1C, MYO1D, MYO6, MYO9B,
MYOF, NAB1, NAGA, NAGK, NAT2, NBAS, NCOA6, NDEL1, NDRG4, NDST2, NEDD9, NEK6, NEU1, NFATC1, NFKBIZ, NIBAN2, NID1, NR2F2, NSD3, NT5DC3, NT5M, NTN4, NUCB2, NUS1, OBSL1,
OIT3, OS9, OSBP, P2RX4, P3H4, P4HA1, P4HA2, PALM2AKAP2, PAPSS1, PAPSS2, PAQR7, PARP8, PARVA, PCDH19, PCDHB16, PCSK7, PCYOX1, PCYT1A, PDCD6IP, PDIA3, PDXDC1, PER2, PEX2, PHF2, PHLDA1,
PHLDB2, PI4KB, PIGU, PIK3R1, PJA2, PLA2G15, PLCL2, PLD1, PLEKHF1, PLGRKT, PLIN2, PLOD2, PLPP2, PLXNA1, PLXNB2, PMEPA1, PMP22, POFUT2, POFUT4, POGLUT3, POLK, PPFIBP1, PPIC, PPP2R5C, PPT1,
PRAF2, PREP, PRKACA, PRKAG1, PRKCA, PROCR, PROS1, PRR13, PRXL2C, PSAP, PTPN21, PTPN9, PTPRA, PTPRM, PTTG1IP, PXDC1, PXK, QSOX1, RAB11A, RAB11FIP5, RAB12, RAB22A, RAB30, RAB33B, RAB43,
RABGEF1, RALB, RASSF1, RASSF8, RBSN, RCN1, RCN2, RCN3, REEP5, RELA, RETREG1, RGL1, RGP1, RHOB, RHOBTB1, RHOC, RHOD, RHOG, RHOQ, RIPK2, RIPOR1, RIT1, RMDN1, RNASE4, RNASEK,
RNF103, RNF24, RNPEPL1, ROM1, RPN2, RPS6KA4, RRAGC, RRBP1, RUNX1, RXYLT1, S100A1, S100A13, SAR1A, SARAF, SASH1, SATB2, SDCBP, SEC11C, SEC22B, SEC23A, SEC24D, SEC62, SEL1L, SELENOK, SELENOM,
SELENON, SELENOO, SENP7, SERINC1, SERPINH1, SGCE, SGSH, SH2B3, SH3BP5, SH3GLB1, SH3PXD2B, SHISA5, SLC12A4, SLC13A5, SLC25A24, SLC2A10, SLC30A4, SLC33A1, SLC35B3, SLC35B4, SLC35E3, SLC35F5, SLC35F6, SLC35H1, SLC36A4,
SLC37A4, SLC39A1, SLC39A13, SLC39A7, SLC41A2, SLC44A1, SLC4A2, SLC50A1, SLC66A2, SLC66A3, SLC7A1, SLC9A6, SMARCA2, SMIM14, SMURF1, SNAI1, SND1, SNORA11, SNX1, SNX19, SNX21, SNX24, SNX33, SNX7, SNX9,
SOCS5, SOS2, SPARC, SPART, SPCS3, SRD5A3, SRI, SSR4, ST3GAL1, ST3GAL2, ST7, STAMBP, STARD4, STK3, STT3B, STX17, STX2, STX7, STXBP5, SUMF1, SURF4, SYAP1, SYDE1, SYNE1, SYNJ1,
SYPL1, TAF9B, TAGLN2, TAOK3, TBC1D20, TBC1D24, TBC1D2B, TBC1D9B, TBX15, TCAF1, TCIRG1, TCN2, TENT5A, TEX261, TEX264, TGFB1I1, TGFBR2, TGFBR3, TGFBRAP1, TIMP2, TIRAP, TLN1, TMBIM1, TMBIM4, TMED10,
TMED3, TMEM106A, TMEM106B, TMEM109, TMEM115, TMEM127, TMEM128, TMEM129, TMEM140, TMEM167B, TMEM175, TMEM181, TMEM263, TMEM43, TMEM62, TMEM9B, TMLHE, TMOD3, TMTC3, TMTC4, TMX1, TNFAIP3, TNFRSF12A, TNFRSF1A, TNNC1,
TOM1L2, TOP1MT, TOR1AIP2, TP53I13, TP53INP2, TPM3, TPM4, TPP1, TRABD, TRADD, TRAM1, TRAM2, TRAPPC10, TRIP11, TRMT2B, TSC22D3, TSPAN4, TSPAN9, TUBB2A, TUBB6, TULP4, TXNDC5, UBASH3B, UBE2G2, UBE2H,
UBE2J1, UBR2, UFM1, UGDH, UGGT1, UST, UXS1, VAMP8, VCAM1, VCAN, VEGFA, VIM, VMA21, VPS26C, VPS4A, VPS8, WDR1, WDR54, WFS1, WNT4, WWC2, WWTR1, XAF1, YIF1A, YIPF3,
YIPF5, ZBTB7C, ZC3H7A, ZDHHC9, ZFAND2A, ZFAND3, ZFHX3, ZFP91, ZMIZ1, ZMYND11, ZNF202, ZNF25, ZNF32, ZNF442, ZNF655, ZNF672, ZSWIM8, ZXDA, ZYX

Gene list: 17683608-TableS3
Study: PMID:17683608
Link: http://genesigdb.org/genesigdb/signaturedetail.jsp?signatureId=17683608-TableS3
